Organism: Homo sapiens
Source: Probes & Drugs

Targets (43):
- TBXA2R (thromboxane A2 receptor): biochemical pActivity 4.73
- SLC29A1 (solute carrier family 29 member 1 (Augustine blood group)): biochemical pActivity 4.7
- HTR2B (5-hydroxytryptamine receptor 2B): cellular pActivity 4.85
- GPR55 (G protein-coupled receptor 55): partial agonist, antagonist; biochemical pActivity 5.9; cellular pActivity 5.7
- CHRM2 (cholinergic receptor muscarinic 2): cellular pActivity 5.21
- OPRK1 (opioid receptor kappa 1): biochemical pActivity 5.77
- CACNA1C (calcium voltage-gated channel subunit alpha1 C): biochemical pActivity 5.5
- GSP2: biochemical pActivity 6.0
- ADORA3 (adenosine A3 receptor): biochemical pActivity 5.42
- FABP1 (fatty acid binding protein 1): biochemical pActivity 5.7
- MC4R (melanocortin 4 receptor): biochemical pActivity 4.55
- SLC6A2 (solute carrier family 6 member 2): biochemical pActivity 4.66
- CCKAR (cholecystokinin A receptor): biochemical pActivity 4.77
- ADRA1A (adrenoceptor alpha 1A): biochemical pActivity 4.86; cellular pActivity 4.96
- GHSR (growth hormone secretagogue receptor): biochemical pActivity 4.6
- CCKBR (cholecystokinin B receptor): biochemical pActivity 4.53
- MLNR (motilin receptor): biochemical pActivity 4.68
- ADRA2B (adrenoceptor alpha 2B): biochemical pActivity 4.64
- PPARG (peroxisome proliferator activated receptor gamma): biochemical pActivity 4.77
- RAN (RAN, member RAS oncogene family): biochemical pActivity 8.7
- DRD1 (dopamine receptor D1): cellular pActivity 4.58
- GPR18 (G protein-coupled receptor 18): cellular pActivity 5.0
- NR1I3 (nuclear receptor subfamily 1 group I member 3): biochemical pActivity 5.18
- SLC6A3 (solute carrier family 6 member 3): biochemical pActivity 4.64
- CYP2C9 (cytochrome P450 family 2 subfamily C member 9): biochemical pActivity 8.28
- ACHE (acetylcholinesterase (Yt blood group)): cellular pActivity 4.6
- ABCB11 (ATP binding cassette subfamily B member 11): biochemical pActivity 4.94; cellular pActivity 4.6
- CNR1 (cannabinoid receptor 1): antagonist; biochemical pActivity 8.3; cellular pActivity 8.21; drug target
- NR1H4 (nuclear receptor subfamily 1 group H member 4): biochemical pActivity 4.85
- PDE3A (phosphodiesterase 3A): biochemical pActivity 5.08
- ABCC4 (ATP binding cassette subfamily C member 4 (PEL blood group)): cellular pActivity 5.4
- CNR2 (cannabinoid receptor 2): biochemical pActivity 6.03; cellular pActivity 6.08
- DRD3 (dopamine receptor D3): biochemical pActivity 4.82
- HRH2 (histamine receptor H2): biochemical pActivity 4.96
- HRH1 (histamine receptor H1): biochemical pActivity 4.66
- ABCC1 (ATP binding cassette subfamily C member 1 (ABCC1 blood group)): cellular pActivity 5.85
- OPRM1 (opioid receptor mu 1): biochemical pActivity 5.14
- AGTR1 (angiotensin II receptor type 1): biochemical pActivity 4.77
- ADRA2C (adrenoceptor alpha 2C): biochemical pActivity 4.89
- HTR2A (5-hydroxytryptamine receptor 2A): cellular pActivity 5.43
- MC3R (melanocortin 3 receptor): biochemical pActivity 4.8
- AVPR1A (arginine vasopressin receptor 1A): biochemical pActivity 4.52
- KCNH2 (potassium voltage-gated channel subfamily H member 2): biochemical pActivity 5.32; cellular pActivity 5.55

Compound: RIMONABANT
